Organism: Schizosaccharomyces pombe
Source: PomBase single-locus phenotype annotations

Genes whose perturbation gives this phenotype (4):
- ies2 (Ino80 complex subunit Ies2): ies2delta (deletion, cell growth assay) PMID:19933844
- arp8 (Ino80 complex subunit Arp8): arp8delta (deletion, cell growth assay) PMID:19933844
- iec1 (Ino80 complex subunit Iec1): iec1delta (deletion, cell growth assay) PMID:19933844
- ies6 (Ino80 complex subunit Les6): ies6delta (deletion, cell growth assay) PMID:19933844

Phenotype: sensitive to phosphate starvation
A cell phenotype observed in the vegetative growth phase of the life cycle in which cells show increased sensitivity to phosphate starvation.
Identifier: FYPO:0006200
Synonyms: decreased growth during cellular response to phosphate starvation; decreased vegetative cell population growth during cellular response to phosphate starvation; hypersensitive to phosphate starvation; sensitive to phosphate depletion; sensitive to phosphate deprivation; sensitive to phosphate ion starvation
Parent terms: is a sensitive to stress during vegetative growth
